Transcription factor: TPRX1 (tetrapeptide repeat homeobox 1)
Species: Homo sapiens
Database: ChEA3 tissue library, circulatory
Content: genes co-expressed with the factor in samples of this tissue

Co-expressed genes (300):
CXCL11, GBP2, GBP4, GBP5, UBD, GBP1, VGLL1, APOL1, MRPL57P7, CST12P, CDY20P, LGALS17A, CASP1P1, PLAAT4, RP11-627D16.2, BTN3A3, AC005336.4, IRF1, IDO1, LINC00328-2P, KLK5, RP11-451F20.1, LUZP6, SEPTIN14P4, RP11-638I2.10,
AC000374.1, APOL3, UGT1A6, RP11-12A20.11, CCDC13, GAGE13, MAGEA2B, KNCN, CXCL10, ACP5, RP11-347H15.3, GPR33, MAL, GBP3, AL109927.1, SPATA22, WARS1, HLA-DOA, ACSL5, PTGES3P1, CLIC2, RP11-459D22.1, CD74, RP11-572P18.2, MC3R,
OR52L2P, VWA3B, MAGEA6, NMI, MMAA, TLR3, CIITA, MKRN3, ERAP2, RP11-144A16.3, MT-ATP8, CIRSR, OR2I1, HCG4P11, PSMB9, ZNF92, AC119403.1, TRIM69, LGALS9B, IL18BP, PLPPR1, HLA-DMB, NPIPB8, FAM74A3, XXBAC-BPG181B23.6,
VRK2, RP1-313L4.4, GHC-602D8.2, MIS18BP1, RP11-74B21.1, HLA-DMA, LAMTOR3P2, DEK, PPIG, RP11-688D15.1, RP11-492I2.1, ENTPD3, DNAJB3P, CYP1D1P, RP11-132M7.2, RP11-61L23.2, KIF19, KLK8, CYCSP23, CTSS, LYSMD2, HLA-DQB2, RP11-347C12.9, FCF1, GOLM1,
AC093899.3, GAR1, AC139085.2, CTD-2021K4.1, RPL21P10, F5, CASP1, APOBEC3G, UCHL5, DEMA1, RP3-412A9.12, FAT2, RUBCNL, BATF2, GFRAL, PARP11, KCNA1, STAT1, APOL2, CARD16, EIF5B, B2M, RGPD1, AC006042.8, FCGR1BP,
TRAJ50, RFESD, CTTNBP2, ATP6V1G3, ZNF721, RP11-457M11.6, GBP7, BTK, FCGR1A, DHX29, HNRNPRP2, RP11-820K3.3, FOXH1, NCF1B, FBXO11, GPR42, HLA-DQB1, HPRT1, HLA-B, GAPT, DGKB, NDST3, GGT5, PVRIG, AOC1,
CEACAM4, TMCO5B, AUTS2, GPR65, ZNF569, AC007906.1, HAUS1P1, SMIM30, RP5-1009N12.1, RP11-142L4.2, AC068044.1, UGT2A1, TEKT3, LYRM2, CXCL9, CTC-470C15.1, RP3-466I7.1, ZNF582, HIGD1AP14, RWDD1, SHCBP1L, RP11-114G11.3, RASAL1, BP-2168N6.3, ZMYND15,
TMEM114, CTD-2309H9.4, GDF6, ASGR2, CYCSP43, OR4F13P, AC023283.1, FUT3, GPR19, CCL8, ELMOD1, TENT5C, RAP1A, RP11-756A22.7, TBC1D15, CTD-3066C23.1, TCAIM, RP3-453I5.2, CYCSP30, KLRC1, KCNK5, KCNB2, TRAJ32, HIGD1AP3, RP6-22P16.1,
CD8B, NAPSB, AC073415.2, RPL21P24, CHN2, SYCP2, RP11-68I18.2, RNF43, RP11-829H16.1, SLC18A2, MARK2P4, RXRG, LGALS9, TRDV1, AL132640.1, AC025750.5, RP5-875O13.6, EVX1, PRP4K, ILDR1, AC007325.1, PNRC2P1, TASL, SNTN, AC005300.5,
GZMA, PCDHB10, TAP1, ZNF682, CLEC12A, FFAR1, TRIM31, RP11-325L12.3, SDR42E2, HMGN2P9, MYBPC2, IGHVII-23-1, SKAP1, RPL31P9, NDUFS5P3, COX6B1P1, TSHB, RP11-402P6.6, C1DP4, SMAP1, RP3-477M7.5, NKG7, RP11-12A20.12, SETP7, TMPRSS11A,
MS4A6A, RPL39P33, THEM4, TRIM77, MED28P4, RPL30P11, CTD-2647E9.1, RP11-420K14.1, TTLL10, FCGR1CP, AGGF1P9, FBXW10, MTND1P27, RPS29P12, HMGN2P34, NAP1L5, OR3A2, HSPE1P14, RP11-419M24.4, EFCAB14P1, TUBD1, RP11-102M11.1, RPSAP73, VSIG1, RP11-480N24.4,
CTD-2057J6.2, ALOX5, CYCSP1, MTATP8P1, RPL39P28, SPMIP5, RP11-446P9.1, GS1-115M3.4, KIF20B, CTD-2006C1.13, AC074338.4, FTHL18P, MTCO2P33, LAIR2, HLA-DPB1, ITIH4, RP11-790I12.6, RP11-589N15.1, RP11-366M4.17, RP11-14K2.1, TMPRSS11CP, TMPOP1, TRAJ4, GARIN4, SUGT1P2
